Gene list: Amyotrophic lateral sclerosis (sporadic)
Species: Homo sapiens
Database: Harmonizome dataset GWAS Catalog SNP-Phenotype Associations
Link: https://www.ebi.ac.uk/gwas/search?query=Amyotrophic lateral sclerosis (sporadic)
Set type: phenotype
Association: gene-phenotype associations by manual GWAS curation
Measurement: genetic association by data aggregation from genome-wide association and other genetic association studies

Genes (50):
- ADGRD1 (adhesion G protein-coupled receptor D1)
- OPCML (opioid binding protein/cell adhesion molecule like)
- KRT18P55 (keratin 18 pseudogene 55)
- ITGA9 (integrin subunit alpha 9)
- CTNND2 (catenin delta 2)
- OLFM4 (olfactomedin 4)
- METTL21A (methyltransferase 21A, HSPA lysine)
- LINC00351 (long independently transcribed non-coding RNA 351)
- MASP1 (MBL associated serine protease 1)
- ANK3 (ankyrin 3)
- LOC643339 (uncharacterized LOC643339)
- ABCG1 (ATP binding cassette subfamily G member 1)
- ZFYVE26 (zinc finger FYVE-type containing 26)
- KCNMB2 (potassium calcium-activated channel subfamily M regulatory beta subunit 2)
- INPP4B (inositol polyphosphate-4-phosphatase type II B)
- ERBB4 (erb-b2 receptor tyrosine kinase 4)
- HOXD10 (homeobox D10)
- SLC25A12 (solute carrier family 25 member 12)
- TBXAS1 (thromboxane A synthase 1)
- LINC00474 (long independently transcribed non-coding RNA 474)
- SYNPO2 (synaptopodin 2)
- TMEM132B (transmembrane protein 132B)
- LAMA2 (laminin subunit alpha 2)
- TSPAN9 (tetraspanin 9)
- NEDD4L (NEDD4 like E3 ubiquitin protein ligase)
- MRAS (muscle RAS oncogene homolog)
- LOC101927960 (uncharacterized LOC101927960)
- TFAP2A (transcription factor AP-2 alpha)
- CALN1 (calneuron 1)
- ASIC2 (acid sensing ion channel subunit 2)
- TRPM8 (transient receptor potential cation channel subfamily M member 8)
- PROCR (protein C receptor)
- LRRC8C (leucine rich repeat containing 8 VRAC subunit C)
- NFATC2 (nuclear factor of activated T cells 2)
- ANXA3 (annexin A3)
- RGS6 (regulator of G protein signaling 6)
- UNC13A (unc-13 homolog A)
- EPB41 (erythrocyte membrane protein band 4.1)
- RBM19 (RNA binding motif protein 19)
- PDGFRL (platelet derived growth factor receptor like)
- CHODL (chondrolectin)
- CCSER1 (coiled-coil serine rich protein 1)
- ATP2B2 (ATPase plasma membrane Ca2+ transporting 2)
- GSE1 (Gse1 coiled-coil protein)
- MACROD2 (mono-ADP ribosylhydrolase 2)
- NFASC (neurofascin)
- ANKRD29 (ankyrin repeat domain 29)
- ABCC12 (ATP binding cassette subfamily C member 12)
- DACH1 (dachshund family transcription factor 1)
- LDHC (lactate dehydrogenase C)
